# KLF5

Organism: Homo sapiens
Source: Harmonizome dataset Pathway Commons Protein-Protein Interactions
Set type: interacting protein
Association: protein-protein associations from low-throughput or high-throughput protein-protein interaction data
Measurement: association by data aggregation

Kruppel-like factor 5 (intestinal). This gene encodes a member of the Kruppel-like factor subfamily of zinc finger proteins. The encoded protein is a transcriptional activator that binds directly to a specific recognition motif in the promoters of target genes. This protein acts downstream of multiple different signaling pathways and is regulated by post-translational modification. It may participate in both promoting and suppressing cell proliferation. Expression of this gene may be changed in a variety of different cancers and in cardiovascular disease. Alternative splicing results in multiple transcript variants. [provided by RefSeq, Nov 2013] (NCBI Entrez Gene Database, 688)

Genes (67):
GSK3B WWP1 SKIL CREBBP PSPC1 PRKCD GTF2E2 SKI WWTR1 EP300 GTF2B NFKB1 SET SMAD2 DCAF7 HDAC1 ITGB4 WRNIP1 UBA52 CCT6A BUB3 SIK3 YAP1 EPB41L5 PRKCA
SNW1 DOCK9 DHX8 ERBIN MFN2 HDAC2 CAD PCID2 ELAVL1 CSNK1D LEMD3 WWP2 RRBP1 HSPA1B RARA SMAD3 GTF2F1 DGKA RIN1 ESR2 OPA1 CPSF7 UBC FBXW7 SMURF2
ZBTB17 ZFYVE9 GTF2F2 U2AF2 TRIM25 DNAJA2 SQOR SACK1G SLC25A5 SLC25A6 ESR1 TBP C1orf116 YY1 SMAD4 SLC25A3 MTCH1

Link: http://www.ncbi.nlm.nih.gov/gene/688
